Organism: Homo sapiens
Source: DisGeNET, curated associations
Class: Disease or Syndrome

Associated genes (44):
- TNF (tumor necrosis factor): score 0.33; CTD; 2 papers
- NOD2 (nucleotide binding oligomerization domain containing 2): score 0.33; CTD; 8 papers
- CRP (C-reactive protein): score 0.31; CTD; 1 papers
- FUT2 (fucosyltransferase 2 (H blood group)): score 0.31; CTD; 1 papers
- ATG16L1 (autophagy related 16 like 1): score 0.31; CTD; 2 papers
- DNMT3A (DNA methyltransferase 3 alpha): score 0.30; CTD; 1 papers
- FN1 (fibronectin 1): score 0.30; CTD; 1 papers
- FPR2 (formyl peptide receptor 2): score 0.30; CTD; 1 papers
- HLA-DRB1 (major histocompatibility complex, class II, DR beta 1): score 0.30; CTD; 1 papers
- IFNG (interferon gamma): score 0.30; CTD; 1 papers
- IGF1 (insulin like growth factor 1): score 0.30; CTD; 1 papers
- IL2RA (interleukin 2 receptor subunit alpha): score 0.30; CTD; 1 papers
- IL6 (interleukin 6): score 0.30; CTD; 2 papers
- IL10 (interleukin 10): score 0.30; CTD; 1 papers
- IL12B (interleukin 12B): score 0.30; CTD; 1 papers
- LEP (leptin): score 0.30; CTD; 1 papers
- SMAD3 (SMAD family member 3): score 0.30; CTD; 1 papers
- MST1 (macrophage stimulating 1): score 0.30; CTD; 1 papers
- MTHFR (methylenetetrahydrofolate reductase): score 0.30; CTD; 1 papers
- NCF4 (neutrophil cytosolic factor 4): score 0.30; CTD; 1 papers
- PPARA (peroxisome proliferator activated receptor alpha): score 0.30; CTD; 1 papers
- PPARG (peroxisome proliferator activated receptor gamma): score 0.30; CTD; 1 papers
- PTPN2 (protein tyrosine phosphatase non-receptor type 2): score 0.30; CTD; 1 papers
- CCL2 (C-C motif chemokine ligand 2): score 0.30; CTD; 1 papers
- SLC11A1 (solute carrier family 11 member 1): score 0.30; CTD; 1 papers
- TCF7 (transcription factor 7): score 0.30; CTD; 1 papers
- TLR4 (toll like receptor 4): score 0.30; CTD; 1 papers
- TYK2 (tyrosine kinase 2): score 0.30; CTD; 1 papers
- VTN (vitronectin): score 0.30; CTD; 1 papers
- PHOX2B (paired like homeobox 2B): score 0.30; CTD; 1 papers
- ADIPOQ (adiponectin, C1Q and collagen domain containing): score 0.30; CTD; 1 papers
- NR1H4 (nuclear receptor subfamily 1 group H member 4): score 0.30; CTD; 1 papers
- TLR9 (toll like receptor 9): score 0.30; CTD; 2 papers
- BACH2 (BACH transcriptional regulator 2): score 0.30; CTD; 1 papers
- ERAP2 (endoplasmic reticulum aminopeptidase 2): score 0.30; CTD; 1 papers
- NLRP3 (NLR family pyrin domain containing 3): score 0.30; CTD; 1 papers
- TAGAP (T cell activation RhoGTPase activating protein): score 0.30; CTD; 1 papers
- IL23R (interleukin 23 receptor): score 0.30; CTD; 2 papers
- GPBAR1 (G protein-coupled bile acid receptor 1): score 0.30; CTD; 1 papers
- NKX2-3 (NK2 homeobox 3): score 0.30; CTD; 3 papers
- DENND1B (DENN domain containing 1B): score 0.30; CTD; 1 papers
- CCNY (cyclin Y): score 0.30; CTD; 1 papers
- CIBAR2 (CBY1 interacting BAR domain containing 2): score 0.30; CTD; 1 papers
- IRGM (immunity related GTPase M): score 0.30; CTD; 4 papers

Disease: Crohn's disease of the ileum
UMLS: C0267380
